# anaphase

Organism: Homo sapiens
Source: Harmonizome dataset GeneRIF Biological Term Annotations
Set type: biological term
Association: gene-biological term associations from literature-supported statements describing functions of genes
Measurement: association by literature curation

The cell cycle phase, following metaphase, during which the chromosomes separate and migrate towards the poles of the spindle. (Gene Ontology, GO_0051322)

Genes (54):
ERCC6L, CDC25C, HDAC8, KIF4A, CDCA2, MASTL, CDH1, ESPL1, ANAPC11, USP44, KIF2C, CCNB1, CDCA4, KLHL21, ZNF365, SMG6, PLK1, NUMA1, MAD1L1, RAB11FIP5, BTRC, CDC20, MAD2L1, SKA3, KIF2A,
AURKB, TOP3B, SGO1, HECW2, PTTG1, CENPF, PPP2R5C, TNKS, XPO1, INCENP, PIAS4, FBXO5, ANAPC15, NDEL1, PPP1CC, KIF20A, BLM, RAD51, SEPTIN12, CDC6, CDK1, DLGAP5, EPB41, PPP1R7, BUB1B,
PPP2R5E, APC2, MKI67, CUL3
